# eukaryotic translation initiation factor 2 complex assembly

Organism: Canis lupus familiaris
Source: Gene Ontology annotations
Aspect: biological process
Evidence codes: IBA biological aspect of ancestor; IEA electronic annotation

The aggregation, arrangement and bonding together of a set of components to form an eukaryotic translation initiation factor 2 complex.

Genes annotated directly (1):
- CDC123 (cell division cycle 123): involved in, IBA; IEA

Identifier: GO:1905143
Synonyms: eIF-2 assembly; eIF-2 formation; eIF2 assembly; eIF2 formation; eukaryotic translation initiation factor 2 complex formation
Parent terms: is a protein-containing complex assembly
